GO0051497 negative regulation of stress fiber assembly
Mus musculus, miEAA, miRWalk GO mature

microRNAs (5):
- mmu-let-7b-5p
- mmu-miR-340-5p
- mmu-miR-9-5p
- mmu-miR-15a-5p
- mmu-miR-181a-5p
